Chronic Disease
Homo sapiens, Harmonizome dataset HuGE Navigator Gene-Phenotype Associations

Set type: phenotype
Association: gene-phenotype associations by automated GWAS curation
Measurement: genetic association by text-mining

Genes (518):
ABCA3, ABCB1, ABCB4, ABCC8, ABCG2, ABL1, ABO, ACACB, ACADM, ACADS, ACAT2, ACE, ACOT7, ACSS1, ADAM17, ADAMTS13, ADH1B, ADH1C, ADRB1, ADRB2, AGT, AGTR1, AGTR2, AHR, AIRE,
AKAP12, AKR1C1, ALDH2, ALMS1, ALOX5, ALOX5AP, ALPL, AMPD1, ANXA9, AOAH, APEX1, APOB, APOE, ARF1, ARVCF, ATL1, ATP6V1G2, ATXN1, ATXN10, ATXN2, ATXN3, ATXN7, ATXN8, BDNF, CACNA1A,
CAT, CCL2, CCL4L2, CCL5, CCND1, CCR2, CCR5, CCR6, CD14, CD72, CD86, CD8A, CDCA7, CDH4, CDKAL1, CDKN1A, CDKN2A, CDKN2B, CDYL2, CETP, CFTR, CHIT1, CMA1, CNR1, CNR2,
COL11A1, COL11A2, COL17A1, COL1A1, COL1A2, COL23A1, COL2A1, COL4A1, COL5A1, COL9A3, COLEC11, COMT, CPS1, CR2, CRH, CRHBP, CRHR1, CRP, CSF3R, CTLA4, CTRC, CTSD, CUBN, CX3CL1, CXCL8,
CYBA, CYP11B2, CYP17A1, CYP1A1, CYP1A2, CYP1B1, CYP21A2, CYP24A1, CYP27B1, CYP2C19, CYP2C8, CYP2C9, CYP2D6, CYP2E1, CYP3A4, CYP3A5, CYSLTR1, CYSLTR2, DAB2, DACH1, DAGLB, DDX39B, DEFB1, DNMT1, DNMT3A,
DNMT3B, DRD2, DRD3, DRD4, EBI3, EDN1, EGF, ELANE, ELOVL2, EMC8, ENPEP, EPHX1, EPHX2, ERCC1, ERCC2, ERGIC1, ESR1, ETFDH, F10, F13A1, F2, F5, F7, FABP2, FADS1,
FAM13A, FAS, FASLG, FBXO11, FCER1A, FCER1G, FCGR1A, FCGR2A, FCGR3A, FCGR3B, FCN2, FCRL3, FGA, FGB, FLG, FMO3, FMO6P, FOXC2, FOXP3, FPR2, FTO, FUT2, FXN, FZD3, GADD45A,
GC, GCH1, GCKR, GCLC, GCLM, GJA4, GJB2, GJB6, GLS2, GNB3, GPX1, GSK3A, GSTM1, GSTM3, GSTP1, GSTT1, HBB, HFE, HHEX, HLA-A, HLA-B, HLA-C, HLA-DPB1, HLA-DQA1, HLA-DQB1,
HLA-DRB1, HLA-DRB3, HLA-DRB5, HLA-E, HMOX1, HNMT, HPS5, HPSE, HRAS, HSD11B1, HSPG2, HTR2A, HTR2C, ICAM1, ICOS, IDH1, IDH2, IFNG, IFNGR1, IFNL3, IGF2BP2, IGFBP2, IL10, IL10RA, IL12B,
IL16, IL17A, IL1A, IL1B, IL1R1, IL1RN, IL2, IL22RA1, IL23R, IL24, IL33R, IL4, IL4R, IL5RA, IL6, IL6R, IL6ST, IL7R, IL9, IL9R, IRAK1, IRAK3, IRAK4, IRGM, ITGA2,
ITGB3, ITLN1, ITPK1, IVD, JAK1, JAK2, JPH3, JUN, KCNE3, KCNJ11, KCNMA1, KCNMB1, KCNQ5, KCNS1, KIF7, KIR2DL1, KIR2DL2, KIR2DL3, KIR2DL4, KIR2DL5A, KIR2DL5B, KIR2DP1, KIR2DS1, KIR2DS2, KIR2DS3,
KIR2DS4, KIR2DS5, KIR3DL1, KIR3DL2, KIR3DL3, KIR3DP1, KIR3DS1, KIT, KL, KLKB1, KRT23, KRT8, LACTB, LAMA3, LARGE2, LDLR, LEP, LEPR, LIPC, LMAN1, LPL, LRP2, LRP8, LST1, LTA,
LTC4S, LTF, LY96, MAOA, MARCHF10, MASP2, MBL2, MC2R, MCCC1, MCCD1, MDM2, MEFV, MET, MGST1, MIF, MIR608, MLC1, MLH1, MMP1, MMP12, MMP2, MMP3, MMP9, MOK, MPL,
MPO, MS4A2, MSH2, MT-TK, MT-TL1, MTHFR, MUC1, MUC2, MUC5AC, MUC5B, MUTYH, MYD88, MYH1, MYH9, MYO7B, NADSYN1, NAT2, NAT8, NCF4, NFE2L2, NFKB1, NFKBIA, NFKBIE, NFKBIL1, NOD1,
NOD2, NOS1, NOS2, NOS3, NOX3, NPHS1, NPHS2, NQO1, NR3C1, NRAS, NRG1, NT5E, NUDT1, OGDHL, OGG1, OPLAH, OPRM1, P2RY12, PADI4, PAK3, PARP1, PARVG, PCSK2, PCSK9, PDCD1,
PDE4D, PDXDC1, PHGDH, PIGG, PITRM1, PKN1, PLAU, PNLDC1, PNPLA3, POLR1D, POMC, PON1, PON2, PON3, PPARG, PPP2R2B, PRCP, PRKAG2, PRODH, PRSS1, PRSS2, PRSS3, PTGDR2, PTGDS, PTGIS,
PTGS1, PTGS2, PTPN22, PTPRN2, PXDN, RETN, ROR2, RTN4, RUNX2, RYBP, SATB1, SCD, SCN1B, SERPINA1, SERPINA3, SERPINA6, SERPINB3, SERPINE1, SFTPD, SHROOM3, SLC11A1, SLC12A3, SLC16A10, SLC16A9, SLC22A1,
SLC22A4, SLC22A5, SLC25A40, SLC2A9, SLC30A8, SLC34A1, SLC6A3, SLC6A4, SLC7A6, SLCO1B1, SMAD2, SMAD4, SMN1, SOD1, SOD2, SP3, SPINK1, SPP1, SS18L1, SSPN, STAT1, STC1, TAC1, TAC3, TACR1,
TACR2, TACR3, TAP1, TAP2, TAPBP, TAS2R13, TAS2R20, TAS2R3, TAS2R38, TBCD, TBL3, TBP, TBX21, TCF7L2, TERC, TERT, TFF1, TGFB1, TGFB2, THBS1, THBS2, TICRR, TIMP2, TIRAP, TLR1,
TLR10, TLR2, TLR3, TLR4, TLR5, TLR6, TLR9, TNF, TNFRSF11B, TNFRSF1A, TNFRSF1B, TP53, TP73, TPPP, TRAF6, TRAPPC9, TRPV1, TSLP, TYMP, UBE2Q2, UCP2, UCP3, UGT1A1, UGT1A6, UGT1A7,
UGT1A8, UGT2B7, UMOD, UNC119B, VAMP8, VCAM1, VDR, VEGFA, VIP, WDR37, WNK2, WNT3, WRN, XDH, XRCC1, XRCC2, XRCC3, ZNF618
